Organism: Gallus gallus
Source: Gene Ontology annotations
Aspect: biological process
Evidence codes: IBA biological aspect of ancestor; IEA electronic annotation

Genes annotated directly (3):
- HORMAD1 (HORMA domain containing 1): involved in, IBA; IEA
- HORMAD2 (HORMA domain containing 2): involved in, IBA
- TRIP13 (thyroid hormone receptor interactor 13): involved in, IBA

GO term: meiotic recombination checkpoint signaling
A signaling process that contributes to a meiotic recombination checkpoint, that acts during late prophase I (pachytene) and prevents segregation of homologous chromosomes until recombination is completed, ensuring proper distribution of the genetic material to the gametes.
Identifier: GO:0051598
Synonyms: meiotic recombination checkpoint; pachytene checkpoint; signal transduction involved in meiotic recombination checkpoint
Parent terms: is a meiotic cell cycle checkpoint signaling; is a negative regulation of meiotic nuclear division
